Organism: Mus musculus
Source: Gene Ontology annotations
Aspect: biological process
Evidence codes: IDA direct assay; IEA electronic annotation

Genes annotated directly (6):
- Il3ra (interleukin 3 receptor, alpha chain): involved in, IEA
- Gsk3b (glycogen synthase kinase 3 beta): involved in, IDA PMID:16543145; IEA
- Jak2 (Janus kinase 2): acts upstream of or within, IDA PMID:8378315
- Sh2b3 (SH2B adaptor protein 3): involved in, IDA PMID:15337790
- Jak1 (Janus kinase 1): acts upstream of or within, IDA PMID:8378315
- Gsk3a (glycogen synthase kinase 3 alpha): involved in, IDA PMID:16543145; IEA

GO term: cellular response to interleukin-3
Any process that results in a change in state or activity of a cell (in terms of movement, secretion, enzyme production, gene expression, etc.) as a result of an interleukin-3 stimulus.
Identifier: GO:0036016
Synonyms: cellular response to IL-3
Parent terms: is a response to interleukin-3; is a cellular response to cytokine stimulus
